Organism: Rattus norvegicus
Source: miEAA, miRBase Seed family mature

microRNAs (1):
rno-miR-125b-1-3p

microRNA set: CGGGUUA
